GO term: aggresome
Species: Bos taurus
Database: Gene Ontology annotations
Description: An inclusion body formed by dynein-dependent retrograde transport of an aggregated protein on microtubules.
Identifier: GO:0016235
Parent terms: is a inclusion body
Aspect: cellular component
Evidence codes: IEA electronic annotation; ISS sequence or structural similarity

Genes annotated directly (1):
- PSEN1 (presenilin 1): located in, ISS

Genes annotated directly: located in, IEA (4):
HDAC6, EPS15, UBQLN1, RNF32
